positive regulation of growth rate
Xenopus laevis, Gene Ontology annotations

Any process that increases the rate of growth of all or part of an organism.

Identifier: GO:0040010
Synonyms: up regulation of growth rate; up-regulation of growth rate; upregulation of growth rate
Parent terms: is a regulation of growth rate; is a positive regulation of growth
Aspect: biological process
Evidence codes: IMP mutant phenotype

Genes annotated directly (1):
- edil3.L (EGF like repeats and discoidin domains 3 L homeolog): acts upstream of or within, IMP PMID:20823067
